Organism: Homo sapiens
Source: miEAA, KEGG mature (part 1 of 2)

microRNAs (1998):
hsa-let-7a-2-3p, hsa-let-7a-3p, hsa-let-7a-5p, hsa-let-7b-3p, hsa-let-7b-5p, hsa-let-7c-3p, hsa-let-7c-5p, hsa-let-7d-5p, hsa-let-7e-5p, hsa-let-7f-1-3p, hsa-let-7f-2-3p, hsa-let-7f-5p, hsa-let-7g-3p, hsa-let-7g-5p, hsa-let-7i-5p, hsa-miR-1-3p, hsa-miR-1-5p, hsa-miR-100-3p, hsa-miR-100-5p, hsa-miR-101-3p, hsa-miR-101-5p, hsa-miR-103a-2-5p, hsa-miR-103a-3p, hsa-miR-103b, hsa-miR-105-5p,
hsa-miR-106a-3p, hsa-miR-106a-5p, hsa-miR-106b-3p, hsa-miR-106b-5p, hsa-miR-107, hsa-miR-10a-3p, hsa-miR-10a-5p, hsa-miR-10b-3p, hsa-miR-10b-5p, hsa-miR-1178-3p, hsa-miR-1178-5p, hsa-miR-1179, hsa-miR-1180-5p, hsa-miR-1182, hsa-miR-1183, hsa-miR-1184, hsa-miR-1185-1-3p, hsa-miR-1185-2-3p, hsa-miR-1185-5p, hsa-miR-1193, hsa-miR-1197, hsa-miR-1199-3p, hsa-miR-1199-5p, hsa-miR-1200, hsa-miR-1202,
hsa-miR-1205, hsa-miR-1206, hsa-miR-1207-3p, hsa-miR-1207-5p, hsa-miR-1208, hsa-miR-122-5p, hsa-miR-1225-3p, hsa-miR-1226-3p, hsa-miR-1226-5p, hsa-miR-1227-3p, hsa-miR-1227-5p, hsa-miR-1228-3p, hsa-miR-1228-5p, hsa-miR-1229-3p, hsa-miR-122b-3p, hsa-miR-122b-5p, hsa-miR-1231, hsa-miR-1233-3p, hsa-miR-1233-5p, hsa-miR-1234-3p, hsa-miR-1236-3p, hsa-miR-1237-3p, hsa-miR-1237-5p, hsa-miR-124-3p, hsa-miR-124-5p,
hsa-miR-1243, hsa-miR-1244, hsa-miR-1245b-3p, hsa-miR-1245b-5p, hsa-miR-1246, hsa-miR-1247-3p, hsa-miR-1248, hsa-miR-1249-5p, hsa-miR-1250-3p, hsa-miR-1251-5p, hsa-miR-1252-3p, hsa-miR-1252-5p, hsa-miR-1253, hsa-miR-1255a, hsa-miR-1255b-2-3p, hsa-miR-1255b-5p, hsa-miR-1257, hsa-miR-1258, hsa-miR-125a-3p, hsa-miR-125a-5p, hsa-miR-125b-1-3p, hsa-miR-125b-5p, hsa-miR-126-3p, hsa-miR-126-5p, hsa-miR-1260a,
hsa-miR-1260b, hsa-miR-1261, hsa-miR-1263, hsa-miR-1264, hsa-miR-1265, hsa-miR-1266-3p, hsa-miR-1266-5p, hsa-miR-1267, hsa-miR-1268a, hsa-miR-1268b, hsa-miR-127-5p, hsa-miR-1270, hsa-miR-1271-5p, hsa-miR-1273h-5p, hsa-miR-1275, hsa-miR-1276, hsa-miR-1277-5p, hsa-miR-1278, hsa-miR-1279, hsa-miR-128-1-5p, hsa-miR-128-2-5p, hsa-miR-128-3p, hsa-miR-1281, hsa-miR-1283, hsa-miR-1285-3p,
hsa-miR-1287-5p, hsa-miR-1288-3p, hsa-miR-129-1-3p, hsa-miR-129-2-3p, hsa-miR-129-5p, hsa-miR-1290, hsa-miR-1292-3p, hsa-miR-1292-5p, hsa-miR-1293, hsa-miR-1294, hsa-miR-1295b-3p, hsa-miR-1295b-5p, hsa-miR-1296-3p, hsa-miR-1296-5p, hsa-miR-1297, hsa-miR-1298-5p, hsa-miR-1299, hsa-miR-1301-3p, hsa-miR-1303, hsa-miR-1304-3p, hsa-miR-1304-5p, hsa-miR-1305, hsa-miR-1306-3p, hsa-miR-1306-5p, hsa-miR-1307-3p,
hsa-miR-130a-3p, hsa-miR-130a-5p, hsa-miR-130b-3p, hsa-miR-130b-5p, hsa-miR-132-3p, hsa-miR-132-5p, hsa-miR-1321, hsa-miR-1322, hsa-miR-1324, hsa-miR-133a-3p, hsa-miR-133a-5p, hsa-miR-133b, hsa-miR-134-3p, hsa-miR-134-5p, hsa-miR-1343-3p, hsa-miR-1343-5p, hsa-miR-135a-5p, hsa-miR-135b-3p, hsa-miR-135b-5p, hsa-miR-136-5p, hsa-miR-137-3p, hsa-miR-138-1-3p, hsa-miR-138-5p, hsa-miR-139-3p, hsa-miR-139-5p,
hsa-miR-140-3p, hsa-miR-140-5p, hsa-miR-141-3p, hsa-miR-142-3p, hsa-miR-142-5p, hsa-miR-143-3p, hsa-miR-143-5p, hsa-miR-144-3p, hsa-miR-144-5p, hsa-miR-145-3p, hsa-miR-145-5p, hsa-miR-1468-3p, hsa-miR-146a-5p, hsa-miR-146b-5p, hsa-miR-1470, hsa-miR-1471, hsa-miR-147a, hsa-miR-148a-3p, hsa-miR-148a-5p, hsa-miR-148b-3p, hsa-miR-148b-5p, hsa-miR-149-3p, hsa-miR-149-5p, hsa-miR-150-3p, hsa-miR-150-5p,
hsa-miR-151a-3p, hsa-miR-151a-5p, hsa-miR-151b, hsa-miR-152-3p, hsa-miR-152-5p, hsa-miR-153-3p, hsa-miR-153-5p, hsa-miR-1537-5p, hsa-miR-154-3p, hsa-miR-154-5p, hsa-miR-155-3p, hsa-miR-155-5p, hsa-miR-1587, hsa-miR-15a-5p, hsa-miR-15b-3p, hsa-miR-15b-5p, hsa-miR-16-1-3p, hsa-miR-16-2-3p, hsa-miR-16-5p, hsa-miR-17-3p, hsa-miR-17-5p, hsa-miR-181a-2-3p, hsa-miR-181a-5p, hsa-miR-181b-2-3p, hsa-miR-181b-3p,
hsa-miR-181b-5p, hsa-miR-181c-3p, hsa-miR-181c-5p, hsa-miR-181d-5p, hsa-miR-182-5p, hsa-miR-1825, hsa-miR-1827, hsa-miR-183-3p, hsa-miR-183-5p, hsa-miR-184, hsa-miR-185-3p, hsa-miR-185-5p, hsa-miR-186-3p, hsa-miR-186-5p, hsa-miR-187-3p, hsa-miR-187-5p, hsa-miR-188-3p, hsa-miR-188-5p, hsa-miR-18a-3p, hsa-miR-18a-5p, hsa-miR-18b-3p, hsa-miR-18b-5p, hsa-miR-1908-3p, hsa-miR-1908-5p, hsa-miR-1909-3p,
hsa-miR-1909-5p, hsa-miR-190a-3p, hsa-miR-190a-5p, hsa-miR-190b-5p, hsa-miR-191-5p, hsa-miR-1910-3p, hsa-miR-1911-3p, hsa-miR-1911-5p, hsa-miR-1912-3p, hsa-miR-1913, hsa-miR-1914-3p, hsa-miR-1914-5p, hsa-miR-1915-5p, hsa-miR-192-3p, hsa-miR-192-5p, hsa-miR-193a-3p, hsa-miR-193a-5p, hsa-miR-193b-3p, hsa-miR-193b-5p, hsa-miR-194-3p, hsa-miR-194-5p, hsa-miR-195-3p, hsa-miR-195-5p, hsa-miR-196a-3p, hsa-miR-196a-5p,
hsa-miR-196b-3p, hsa-miR-196b-5p, hsa-miR-197-3p, hsa-miR-1972, hsa-miR-1976, hsa-miR-198, hsa-miR-199a-3p, hsa-miR-199a-5p, hsa-miR-199b-3p, hsa-miR-199b-5p, hsa-miR-19a-3p, hsa-miR-19a-5p, hsa-miR-19b-1-5p, hsa-miR-19b-2-5p, hsa-miR-19b-3p, hsa-miR-200a-3p, hsa-miR-200a-5p, hsa-miR-200b-3p, hsa-miR-200c-3p, hsa-miR-200c-5p, hsa-miR-202-3p, hsa-miR-202-5p, hsa-miR-203a-3p, hsa-miR-203a-5p, hsa-miR-203b-3p,
hsa-miR-203b-5p, hsa-miR-204-3p, hsa-miR-204-5p, hsa-miR-205-3p, hsa-miR-205-5p, hsa-miR-2052, hsa-miR-2053, hsa-miR-2054, hsa-miR-206, hsa-miR-208a-3p, hsa-miR-208a-5p, hsa-miR-208b-3p, hsa-miR-208b-5p, hsa-miR-20a-3p, hsa-miR-20a-5p, hsa-miR-20b-3p, hsa-miR-20b-5p, hsa-miR-21-3p, hsa-miR-21-5p, hsa-miR-210-3p, hsa-miR-211-3p, hsa-miR-211-5p, hsa-miR-2110, hsa-miR-2113, hsa-miR-2114-3p,
hsa-miR-2115-3p, hsa-miR-2115-5p, hsa-miR-2116-3p, hsa-miR-2117, hsa-miR-212-3p, hsa-miR-212-5p, hsa-miR-214-3p, hsa-miR-214-5p, hsa-miR-215-3p, hsa-miR-215-5p, hsa-miR-216a-3p, hsa-miR-216a-5p, hsa-miR-216b-3p, hsa-miR-216b-5p, hsa-miR-217-5p, hsa-miR-218-1-3p, hsa-miR-218-2-3p, hsa-miR-218-5p, hsa-miR-219a-2-3p, hsa-miR-219b-3p, hsa-miR-22-3p, hsa-miR-221-3p, hsa-miR-222-3p, hsa-miR-222-5p, hsa-miR-223-3p,
hsa-miR-223-5p, hsa-miR-224-3p, hsa-miR-224-5p, hsa-miR-2276-3p, hsa-miR-2276-5p, hsa-miR-2277-3p, hsa-miR-2278, hsa-miR-2355-3p, hsa-miR-2355-5p, hsa-miR-2392, hsa-miR-23a-3p, hsa-miR-23a-5p, hsa-miR-23b-3p, hsa-miR-23b-5p, hsa-miR-24-1-5p, hsa-miR-24-3p, hsa-miR-2467-3p, hsa-miR-2467-5p, hsa-miR-25-3p, hsa-miR-25-5p, hsa-miR-2681-5p, hsa-miR-2682-3p, hsa-miR-2682-5p, hsa-miR-26a-1-3p, hsa-miR-26a-2-3p,
hsa-miR-26a-5p, hsa-miR-26b-5p, hsa-miR-27a-3p, hsa-miR-27a-5p, hsa-miR-27b-3p, hsa-miR-28-3p, hsa-miR-28-5p, hsa-miR-2861, hsa-miR-2909, hsa-miR-296-3p, hsa-miR-297, hsa-miR-298, hsa-miR-299-5p, hsa-miR-29a-3p, hsa-miR-29a-5p, hsa-miR-29b-1-5p, hsa-miR-29b-3p, hsa-miR-29c-3p, hsa-miR-300, hsa-miR-301a-3p, hsa-miR-301a-5p, hsa-miR-301b-3p, hsa-miR-301b-5p, hsa-miR-302a-3p, hsa-miR-302a-5p,
hsa-miR-302b-3p, hsa-miR-302b-5p, hsa-miR-302c-3p, hsa-miR-302c-5p, hsa-miR-302d-3p, hsa-miR-302d-5p, hsa-miR-302e, hsa-miR-302f, hsa-miR-3064-3p, hsa-miR-3065-5p, hsa-miR-3074-5p, hsa-miR-30a-3p, hsa-miR-30a-5p, hsa-miR-30b-3p, hsa-miR-30b-5p, hsa-miR-30c-1-3p, hsa-miR-30c-2-3p, hsa-miR-30c-5p, hsa-miR-30d-3p, hsa-miR-30d-5p, hsa-miR-30e-3p, hsa-miR-30e-5p, hsa-miR-31-3p, hsa-miR-31-5p, hsa-miR-3115,
hsa-miR-3117-5p, hsa-miR-3119, hsa-miR-3120-3p, hsa-miR-3120-5p, hsa-miR-3121-3p, hsa-miR-3122, hsa-miR-3123, hsa-miR-3124-3p, hsa-miR-3125, hsa-miR-3126-5p, hsa-miR-3127-3p, hsa-miR-3128, hsa-miR-3129-5p, hsa-miR-3130-5p, hsa-miR-3133, hsa-miR-3134, hsa-miR-3135a, hsa-miR-3135b, hsa-miR-3136-3p, hsa-miR-3136-5p, hsa-miR-3137, hsa-miR-3138, hsa-miR-3139, hsa-miR-3140-3p, hsa-miR-3140-5p,
hsa-miR-3142, hsa-miR-3143, hsa-miR-3144-3p, hsa-miR-3144-5p, hsa-miR-3145-3p, hsa-miR-3145-5p, hsa-miR-3147, hsa-miR-3148, hsa-miR-3149, hsa-miR-3150a-3p, hsa-miR-3150b-3p, hsa-miR-3151-5p, hsa-miR-3152-3p, hsa-miR-3152-5p, hsa-miR-3153, hsa-miR-3154, hsa-miR-3156-3p, hsa-miR-3156-5p, hsa-miR-3157-3p, hsa-miR-3157-5p, hsa-miR-3158-3p, hsa-miR-3158-5p, hsa-miR-3159, hsa-miR-3160-3p, hsa-miR-3160-5p,
hsa-miR-3161, hsa-miR-3162-3p, hsa-miR-3162-5p, hsa-miR-3163, hsa-miR-3164, hsa-miR-3165, hsa-miR-3166, hsa-miR-3167, hsa-miR-3169, hsa-miR-3170, hsa-miR-3173-3p, hsa-miR-3174, hsa-miR-3175, hsa-miR-3177-3p, hsa-miR-3177-5p, hsa-miR-3179, hsa-miR-3180, hsa-miR-3180-3p, hsa-miR-3182, hsa-miR-3183, hsa-miR-3184-5p, hsa-miR-3185, hsa-miR-3187-3p, hsa-miR-3187-5p, hsa-miR-3188,
hsa-miR-3189-3p, hsa-miR-3189-5p, hsa-miR-3190-3p, hsa-miR-3190-5p, hsa-miR-3191-3p, hsa-miR-3191-5p, hsa-miR-3192-5p, hsa-miR-3194-3p, hsa-miR-3196, hsa-miR-3198, hsa-miR-32-3p, hsa-miR-32-5p, hsa-miR-3200-5p, hsa-miR-3201, hsa-miR-3202, hsa-miR-320a-3p, hsa-miR-320b, hsa-miR-320c, hsa-miR-323a-3p, hsa-miR-323a-5p, hsa-miR-323b-3p, hsa-miR-324-3p, hsa-miR-324-5p, hsa-miR-326, hsa-miR-328-5p,
hsa-miR-329-3p, hsa-miR-330-3p, hsa-miR-330-5p, hsa-miR-331-3p, hsa-miR-331-5p, hsa-miR-335-3p, hsa-miR-335-5p, hsa-miR-337-3p, hsa-miR-338-3p, hsa-miR-339-3p, hsa-miR-339-5p, hsa-miR-33a-3p, hsa-miR-33a-5p, hsa-miR-33b-5p, hsa-miR-340-3p, hsa-miR-340-5p, hsa-miR-342-3p, hsa-miR-342-5p, hsa-miR-345-3p, hsa-miR-345-5p, hsa-miR-346, hsa-miR-34a-3p, hsa-miR-34a-5p, hsa-miR-34b-3p, hsa-miR-34b-5p,
hsa-miR-34c-3p, hsa-miR-34c-5p, hsa-miR-3529-3p, hsa-miR-3529-5p, hsa-miR-3605-5p, hsa-miR-3606-3p, hsa-miR-3606-5p, hsa-miR-3609, hsa-miR-361-3p, hsa-miR-361-5p, hsa-miR-3611, hsa-miR-3612, hsa-miR-3613-3p, hsa-miR-3613-5p, hsa-miR-3614-3p, hsa-miR-3614-5p, hsa-miR-3616-3p, hsa-miR-3616-5p, hsa-miR-3617-5p, hsa-miR-3619-5p, hsa-miR-362-3p, hsa-miR-362-5p, hsa-miR-3620-3p, hsa-miR-3620-5p, hsa-miR-3622a-3p,
hsa-miR-3622b-3p, hsa-miR-3622b-5p, hsa-miR-363-3p, hsa-miR-3646, hsa-miR-3648, hsa-miR-3649, hsa-miR-3650, hsa-miR-3652, hsa-miR-3654, hsa-miR-3655, hsa-miR-3657, hsa-miR-3658, hsa-miR-3659, hsa-miR-365a-3p, hsa-miR-365b-3p, hsa-miR-3661, hsa-miR-3662, hsa-miR-3663-3p, hsa-miR-3663-5p, hsa-miR-3664-5p, hsa-miR-3665, hsa-miR-3666, hsa-miR-3667-3p, hsa-miR-3667-5p, hsa-miR-3668,
hsa-miR-367-3p, hsa-miR-367-5p, hsa-miR-3671, hsa-miR-3672, hsa-miR-3674, hsa-miR-3678-3p, hsa-miR-3678-5p, hsa-miR-3679-3p, hsa-miR-3679-5p, hsa-miR-3680-3p, hsa-miR-3680-5p, hsa-miR-3681-3p, hsa-miR-3681-5p, hsa-miR-3682-5p, hsa-miR-3685, hsa-miR-3686, hsa-miR-3688-5p, hsa-miR-3689a-3p, hsa-miR-3689b-3p, hsa-miR-3689c, hsa-miR-3689d, hsa-miR-369-3p, hsa-miR-3690, hsa-miR-3691-3p, hsa-miR-3691-5p,
hsa-miR-3692-3p, hsa-miR-3692-5p, hsa-miR-370-3p, hsa-miR-370-5p, hsa-miR-3714, hsa-miR-371a-3p, hsa-miR-371a-5p, hsa-miR-371b-3p, hsa-miR-371b-5p, hsa-miR-372-3p, hsa-miR-372-5p, hsa-miR-373-3p, hsa-miR-373-5p, hsa-miR-374a-3p, hsa-miR-374a-5p, hsa-miR-374b-5p, hsa-miR-374c-5p, hsa-miR-375-3p, hsa-miR-376a-3p, hsa-miR-376a-5p, hsa-miR-376b-3p, hsa-miR-376c-3p, hsa-miR-377-3p, hsa-miR-377-5p, hsa-miR-378a-3p,
hsa-miR-378a-5p, hsa-miR-378b, hsa-miR-378c, hsa-miR-378d, hsa-miR-378e, hsa-miR-378f, hsa-miR-378h, hsa-miR-378i, hsa-miR-379-5p, hsa-miR-380-5p, hsa-miR-381-3p, hsa-miR-382-3p, hsa-miR-382-5p, hsa-miR-383-3p, hsa-miR-383-5p, hsa-miR-384, hsa-miR-3907, hsa-miR-3908, hsa-miR-3909, hsa-miR-3910, hsa-miR-3911, hsa-miR-3913-5p, hsa-miR-3915, hsa-miR-3916, hsa-miR-3918,
hsa-miR-3919, hsa-miR-3920, hsa-miR-3922-5p, hsa-miR-3924, hsa-miR-3925-5p, hsa-miR-3926, hsa-miR-3927-3p, hsa-miR-3927-5p, hsa-miR-3928-3p, hsa-miR-3929, hsa-miR-3934-5p, hsa-miR-3936, hsa-miR-3937, hsa-miR-3940-5p, hsa-miR-3941, hsa-miR-3942-3p, hsa-miR-3942-5p, hsa-miR-3944-5p, hsa-miR-3972, hsa-miR-3973, hsa-miR-3974, hsa-miR-3975, hsa-miR-3976, hsa-miR-3977, hsa-miR-3978,
hsa-miR-409-3p, hsa-miR-410-3p, hsa-miR-411-5p, hsa-miR-421, hsa-miR-422a, hsa-miR-423-3p, hsa-miR-423-5p, hsa-miR-424-5p, hsa-miR-425-5p, hsa-miR-4251, hsa-miR-4252, hsa-miR-4253, hsa-miR-4254, hsa-miR-4256, hsa-miR-4257, hsa-miR-4260, hsa-miR-4261, hsa-miR-4262, hsa-miR-4265, hsa-miR-4266, hsa-miR-4267, hsa-miR-4268, hsa-miR-4269, hsa-miR-4270, hsa-miR-4271,
hsa-miR-4272, hsa-miR-4275, hsa-miR-4276, hsa-miR-4277, hsa-miR-4279, hsa-miR-4280, hsa-miR-4281, hsa-miR-4282, hsa-miR-4283, hsa-miR-4284, hsa-miR-4286, hsa-miR-4287, hsa-miR-4288, hsa-miR-4289, hsa-miR-429, hsa-miR-4290, hsa-miR-4291, hsa-miR-4292, hsa-miR-4293, hsa-miR-4294, hsa-miR-4295, hsa-miR-4296, hsa-miR-4297, hsa-miR-4299, hsa-miR-4300,
hsa-miR-4301, hsa-miR-4302, hsa-miR-4303, hsa-miR-4304, hsa-miR-4306, hsa-miR-4307, hsa-miR-431-5p, hsa-miR-4310, hsa-miR-4311, hsa-miR-4312, hsa-miR-4313, hsa-miR-4314, hsa-miR-4316, hsa-miR-4317, hsa-miR-4318, hsa-miR-432-3p, hsa-miR-432-5p, hsa-miR-4322, hsa-miR-4323, hsa-miR-4324, hsa-miR-4325, hsa-miR-4326, hsa-miR-4328, hsa-miR-4329, hsa-miR-433-3p,
hsa-miR-4418, hsa-miR-4420, hsa-miR-4423-5p, hsa-miR-4424, hsa-miR-4425, hsa-miR-4426, hsa-miR-4428, hsa-miR-4430, hsa-miR-4432, hsa-miR-4433a-3p, hsa-miR-4433b-3p, hsa-miR-4433b-5p, hsa-miR-4434, hsa-miR-4435, hsa-miR-4436a, hsa-miR-4436b-3p, hsa-miR-4438, hsa-miR-4439, hsa-miR-4441, hsa-miR-4443, hsa-miR-4445-3p, hsa-miR-4446-3p, hsa-miR-4446-5p, hsa-miR-4447, hsa-miR-4453,
hsa-miR-4454, hsa-miR-4455, hsa-miR-4456, hsa-miR-4457, hsa-miR-4458, hsa-miR-4460, hsa-miR-4464, hsa-miR-4465, hsa-miR-4467, hsa-miR-4468, hsa-miR-4469, hsa-miR-4470, hsa-miR-4472, hsa-miR-4474-3p, hsa-miR-4474-5p, hsa-miR-4475, hsa-miR-4477a, hsa-miR-4478, hsa-miR-448, hsa-miR-4480, hsa-miR-4481, hsa-miR-4482-3p, hsa-miR-4482-5p, hsa-miR-4483, hsa-miR-4486,
hsa-miR-4487, hsa-miR-4488, hsa-miR-4490, hsa-miR-4491, hsa-miR-4492, hsa-miR-4493, hsa-miR-4494, hsa-miR-4496, hsa-miR-4498, hsa-miR-4499, hsa-miR-449a, hsa-miR-449b-3p, hsa-miR-449b-5p, hsa-miR-449c-5p, hsa-miR-4500, hsa-miR-4502, hsa-miR-4503, hsa-miR-4504, hsa-miR-4505, hsa-miR-4507, hsa-miR-450a-1-3p, hsa-miR-450a-2-3p, hsa-miR-450a-5p, hsa-miR-450b-3p, hsa-miR-450b-5p,
hsa-miR-4510, hsa-miR-4512, hsa-miR-4514, hsa-miR-4516, hsa-miR-4517, hsa-miR-4518, hsa-miR-451a, hsa-miR-451b, hsa-miR-452-3p, hsa-miR-452-5p, hsa-miR-4521, hsa-miR-4524a-3p, hsa-miR-4524a-5p, hsa-miR-4524b-3p, hsa-miR-4524b-5p, hsa-miR-4525, hsa-miR-4527, hsa-miR-4530, hsa-miR-4531, hsa-miR-4533, hsa-miR-4534, hsa-miR-4537, hsa-miR-4538, hsa-miR-454-3p, hsa-miR-454-5p,
hsa-miR-455-3p, hsa-miR-455-5p, hsa-miR-4632-3p, hsa-miR-4632-5p, hsa-miR-4633-3p, hsa-miR-4635, hsa-miR-4638-3p, hsa-miR-4638-5p, hsa-miR-4639-3p, hsa-miR-4639-5p, hsa-miR-4640-5p, hsa-miR-4642, hsa-miR-4643, hsa-miR-4644, hsa-miR-4645-3p, hsa-miR-4645-5p, hsa-miR-4646-3p, hsa-miR-4646-5p, hsa-miR-4647, hsa-miR-4648, hsa-miR-4649-3p, hsa-miR-4649-5p, hsa-miR-4650-3p, hsa-miR-4650-5p, hsa-miR-4651,
hsa-miR-4652-3p, hsa-miR-4652-5p, hsa-miR-4653-3p, hsa-miR-4654, hsa-miR-4656, hsa-miR-4657, hsa-miR-4658, hsa-miR-4659a-3p, hsa-miR-4659a-5p, hsa-miR-4659b-3p, hsa-miR-4659b-5p, hsa-miR-466, hsa-miR-4660, hsa-miR-4662a-3p, hsa-miR-4662a-5p, hsa-miR-4662b, hsa-miR-4664-5p, hsa-miR-4665-5p, hsa-miR-4666a-3p, hsa-miR-4666a-5p, hsa-miR-4666b, hsa-miR-4667-3p, hsa-miR-4667-5p, hsa-miR-4668-3p, hsa-miR-4668-5p,
hsa-miR-4669, hsa-miR-4670-3p, hsa-miR-4671-3p, hsa-miR-4671-5p, hsa-miR-4672, hsa-miR-4673, hsa-miR-4675, hsa-miR-4676-5p, hsa-miR-4677-3p, hsa-miR-4678, hsa-miR-4679, hsa-miR-4680-3p, hsa-miR-4680-5p, hsa-miR-4681, hsa-miR-4682, hsa-miR-4683, hsa-miR-4685-3p, hsa-miR-4685-5p, hsa-miR-4686, hsa-miR-4688, hsa-miR-4689, hsa-miR-4690-3p, hsa-miR-4691-3p, hsa-miR-4691-5p, hsa-miR-4692,
hsa-miR-4693-3p, hsa-miR-4693-5p, hsa-miR-4694-3p, hsa-miR-4695-3p, hsa-miR-4695-5p, hsa-miR-4696, hsa-miR-4697-3p, hsa-miR-4697-5p, hsa-miR-4698, hsa-miR-4699-3p, hsa-miR-4699-5p, hsa-miR-4700-3p, hsa-miR-4700-5p, hsa-miR-4701-5p, hsa-miR-4703-3p, hsa-miR-4703-5p, hsa-miR-4704-3p, hsa-miR-4704-5p, hsa-miR-4705, hsa-miR-4707-3p, hsa-miR-4707-5p, hsa-miR-4708-3p, hsa-miR-4708-5p, hsa-miR-4709-3p, hsa-miR-4709-5p,
hsa-miR-4710, hsa-miR-4711-3p, hsa-miR-4711-5p, hsa-miR-4712-3p, hsa-miR-4712-5p, hsa-miR-4713-5p, hsa-miR-4714-3p, hsa-miR-4714-5p, hsa-miR-4715-3p, hsa-miR-4715-5p, hsa-miR-4716-3p, hsa-miR-4716-5p, hsa-miR-4717-3p, hsa-miR-4717-5p, hsa-miR-4718, hsa-miR-4719, hsa-miR-4720-3p, hsa-miR-4720-5p, hsa-miR-4721, hsa-miR-4722-3p, hsa-miR-4722-5p, hsa-miR-4723-3p, hsa-miR-4723-5p, hsa-miR-4724-5p, hsa-miR-4725-3p,
hsa-miR-4725-5p, hsa-miR-4726-5p, hsa-miR-4727-5p, hsa-miR-4728-5p, hsa-miR-4729, hsa-miR-4731-3p, hsa-miR-4731-5p, hsa-miR-4732-3p, hsa-miR-4732-5p, hsa-miR-4733-3p, hsa-miR-4733-5p, hsa-miR-4735-3p, hsa-miR-4735-5p, hsa-miR-4736, hsa-miR-4739, hsa-miR-4741, hsa-miR-4742-3p, hsa-miR-4742-5p, hsa-miR-4743-3p, hsa-miR-4743-5p, hsa-miR-4745-5p, hsa-miR-4746-3p, hsa-miR-4747-3p, hsa-miR-4747-5p, hsa-miR-4748

microRNA set: Cellular senescence
